Organism: Mus musculus
Source: miEAA, NPInter mature

microRNAs (28):
mmu-miR-130b-3p, mmu-miR-338-3p, mmu-miR-302b-3p, mmu-miR-203-3p, mmu-miR-216b-5p, mmu-miR-154-3p, mmu-miR-1903, mmu-miR-19a-3p, mmu-miR-376b-3p, mmu-miR-875-3p, mmu-miR-141-3p, mmu-miR-200a-3p, mmu-miR-369-3p, mmu-miR-200b-3p, mmu-miR-1953, mmu-miR-3072-3p, mmu-miR-1936, mmu-miR-376c-3p, mmu-miR-218-2-3p, mmu-miR-692, mmu-miR-22-3p, mmu-miR-374b-3p, mmu-miR-466l-3p, mmu-miR-15b-3p, mmu-miR-378a-3p,
mmu-miR-486a-5p, mmu-miR-489-3p, mmu-miR-425-3p

microRNA set: Zfr
